HP_ABNORMAL_CIRCULATING_AMYLASE_CONCENTRATION
Homo sapiens, MSigDB 2026.2.Hs, Human Phenotype Ontology

Abnormal circulating amylase concentration. Any deviation from the normal concentration of amylase in the blood circulation. []

Exact source: HP:0410282

Members (8):
- CNOT1 (CCR4-NOT transcription complex subunit 1)
- DNAJC21 (DnaJ heat shock protein family (Hsp40) member C21)
- EFL1 (elongation factor like GTPase 1)
- NEK8 (NIMA related kinase 8)
- NFS1 (NFS1 cysteine desulfurase)
- NPHP3 (nephrocystin 3)
- SBDS (SBDS ribosome maturation factor)
- SLC4A4 (solute carrier family 4 member 4)
